Set: hsa-miR-4638-5p
Species: Homo sapiens
Database: Enrichr library TargetScan microRNA 2017
Set type: predicted targets of a microRNA
Resource: http://www.targetscan.org/

Genes (1196):
SLC23A1 VWA1 CTC1 MLEC DUSP4 PKNOX1 COMMD9 ZNF714 IL20RB BHMT2 METTL16 MCUR1 HEG1 CAMSAP1 DPF1 MYH7 B3GNT7 PTK6 PITX1 SLC6A8 TRAPPC13 DLG3 RNF141 PXN MTFMT
CACUL1 LATS2 C17orf75 DSTYK ZNF862 TMEM229A DNAJC22 NUDT15 SERF2 ZNF710 FAM216B GNPTG RNF121 MYO6 BTBD7 XIAP GOLGA3 IL18 CD84 ING5 SPPL2B MTDH CNIH3 KAZN CASTOR3P
GDPD1 ZFP41 BCL2L11 MAPDA TRAF7 GATAD1 METTL8 PKNOX2 SLC2A1 PHLPP1 NUP210 GTF2H5 GNAL RBM8A AP1B1 PTPN14 TRIP13 TMIGD2 TAGLN3 CLN8 ZDHHC20 ZNF837 MFAP5 RNF157 SH3RF3
ZNF562 PIK3C2A GNPNAT1 RIMKLA SLC4A2 SEPTIN6 KLHL28 IGF2BP1 GOLGA6D ATXN1L SIRT5 POGLUT3 GNB5 TEC KIDINS220 RPL27A NBPF15 SEMA4B HAGHL BRF1 TTYH3 DPP9 FOXP3 CABP4 F2R
SAMD8 SYNRG CABP1 SEC61A2 CACNA1H XPNPEP3 RND2 SLC35H1 LUC7L3 LAIR1 SH2D7 DNAJC21 TRMT44 TEN1 CIC GRIPAP1 TOR1AIP1 C1QTNF6 LAMC2 ZNF264 EFNA2 ATG7 CSDC2 ZNRF1 ANTXR1
GIMAP1 ABCB5 SLC18A1 NDST2 LMLN CYP20A1 MRTO4 BMPR2 ITIH5 NAGPA UPF1 CASP6 CATSPER2 PPARA PPP1R12C SGK3 SLC7A5 SHISAL1 KLHDC7B C2orf68 MTMR9 CXCR2 BOLL NSD2 C6orf89
LMAN2 TCERG1L ZNF25 TAB1 HM13 ATG14 RCAN1 BLTP3A CYBC1 IL1R1 PIGX MEAK7 SLC44A4 SRSF8 SBK1 CLSPN TMEM158 MAF1 TIPE1 PNCK CD109 HACD3 ELK4 DCUN1D2 NUTM2G
OTUD6A PLEKHM3 CD6 NBPF9 SNX22 CDIP1 SNAP29 PIP4K2B LRRC4 RNF222 INTS7 FBXO10 ZFTRAF1 TSPAN18 GSTM3 RAB3B APOBEC3A LCP2 STX1B FAM241B POFUT3 TSPAN14 STAT3 SEMA3E LIMS1
CCDC9B NFYC AXIN1 TRMT9B HDAC4 WDTC1 NABP2 PPFIA2 HOXD3 AKAP7 HINT3 TLR7 DSG3 BDP1 LYRM2 STK40 ANKH MYOZ3 AMER3 LPIN1 PPP4R1 ELAPOR1 DNAJA3 PIP5K1C PAX8
LINC03042 PALM2AKAP2 MDM4 EXOSC6 MTRNR2L8 CTDSPL MBD1 YIPF5 PRKX ITGA2 ZNF708 RTL10 PGPEP1 C8orf33 IFITM3 MIGA1 LANCL3 CDH5 MVK LGALS2 QRSL1 ENPP5 WSCD1 DNAJC10 CPM
URB1 ANKRD12 PDPK1 SELPLG AGTRAP ABI2 LBR MRPL49 KLHL12 SLC27A1 RRP7A PLPP5 LINC02902 CXorf38 TGOLN2 SOX2 ZFP30 TP53AIP1 LRRC2 CRK SEC22A ZNF652 FAM81A CEP19 UBN2
ZNF471 NDUFA11 SNAPC1 OPN4 LIMD1 KRTAP3-1 EDN3 NAPA LHFPL3 POPDC1 SLC25A29 PIGM SOX1 AMER1 ORAI2 SRGAP3 L1TD1 PPP3CB GNPTAB PCDHB9 FMN1 CREB1 APLP1 RAP1GAP NFKBIE
TBC1D14 LRRC57 SOX8 WASF2 DBT TNRC6B RRM2B EOMES PTPRA MFSD11 IFNLR1 ABHD2 ZGLP1 XAF1 F2RL3 IFFO2 NBPF14 TMOD2 FLT4 C3orf18 MRPL15 RUFY3 SRRM3 FGD6 CENPO
TMEM203 DESI1 MDFIC FBXL20 EYA2 SFN RPL36A IVD TLL2 CCDC125 PDPR LDLR FLT1 VPS53 ACSL6 MR1 GPR132 FXN F2RL1 MAGT1 MAML3 HEMK1 MRPL57 IAPP SUSD6
SKA3 GOSR1 CYREN CC2D2A ZNF514 FOXK1 TTC39A ZNF841 ITGA9 MANEAL HAUS5 SCAP BAG1 PPP1R3B PER2 ST3GAL4 NFYB ZIC1 CREB3L3 CTNNA1 DNAJC3 CARF TLCD5 TMEM115 MGAT5B
ARHGAP39 CEP72 MTG2 MVB12B MOB3A KIAA1614 ZFR2 FAM161A TLCD2 PRM2 ZNF91 GGPS1 LRRC32 DUSP19 LRRC27 CFLAR STIM2 PTPN2 SAMD13 DLGAP2 DIS3L MRI1 ADGRA1 CHRNA2 NKIRAS2
RPA2 CDS2 TMEM8B FKBP14 IGSF9B SH3BP2 SMU1 SEMA6A FGFR1 CD79B NPTX1 SLC7A4 CDH6 MYO1C PRR11 NUP188 RAB3D RRP1B STAC2 SLC60A2 RAB43 FLG2 KYNU TMEM151B TRIM56
SPN FUT6 ZBTB8A PXMP4 TAF1A MREG CDC42BPA TIMM22 ATP5PB LSAMP OPA3 TCAIM DENR GPR155 FYRD1 GRIK3 CCR1 HOOK3 PLEKHA5 KDM8 NF2 CBFA2T2 PCLAF CIB3 UGGT1
SEMA3B SLC25A24 ADAMTSL1 PCDH11Y ADAMTSL2 SCGB3A1 YIPF2 OASL IL10RB TRARG1 EPHX3 ZNF626 INTS15 TBC1D22B ABCD1 TMEM229B ARHGAP45 FBXL16 MAP3K14 SALL3 AGAP1 GOLGA6A ELFN2 PIPOX TTC4
PLEKHG4 DNAL1 ARHGAP6 UST GGA1 SMCR8 RNF114 KCNH1 GNE ZBED1 DPY19L4 RPS6KA2 RAB27A NT5C2 RIOX2 KLHL6 SLC35E3 GBP6 KATNIP PITPNM3 PRKN C3orf62 KCNQ2 THOC2 TTC9
LRRC8B OGDH ROR2 EPHA8 PEAK1 STAG3 LBH IL1A MUC6 CIAO1 KRABD2 HES2 GALNT9 DGKE CERS1 PRR23A MYH10 DIS3 RP9 USP22 VSIG1 TLK2 ASPHD2 ABCA2 IL17RA
HSPA5 PHAX BICD2 LCOR MYCL ZNF554 GOLGA6C LDB3 MANBA ATCAY TMEM127 PLEKHB1 LPCAT1 PLEKHA7 IRF8 CHRAC1 PNMA8B NXPE3 MTR RASD1 SLC35E1 SDK2 MMP28 MCAM FRS3
CHRNA4 AMPD2 NSL1 TAF8 C10orf95 PNPT1 RNF185 ALCAM TSNAX TBC1D15 CCDC170 NANOS1 DPYSL3 SPIRE2 STX3 JCAD ZXDC PDCD7 ERCC4 TBKBP1 IPPK SFMBT1 CACNG8 EIF3B TNFRSF1B
CABLES2 IGF1R ELF4 IFNAR1 CRMP1 EPB41 ZNF662 OXNAD1 MINDY2 DENND5B APOL1 NAIF1 UBE2J2 PTAFR HES4 MAVS PODXL MARVELD3 ITGB2 HSH2D SNX8 HIP1 ZNF773 CFAP300 RASSF8
ZNF277 GTF2H2C TMEM17 D2HGDH ZCCHC8 PLXNA2 LAX1 NPTXR IL21R IFT22 ZNF669 GATC GUCA1B MS4A2 PREPL B3GNT6 TMEM80 CHST6 ZNF696 GID4 ARRB1 RAX2 CFAP97 ARHGAP19 CELF5
BAIAP3 DAB2IP MAPK4 PPIL6 ELAVL3 GNG7 GGCX DOLPP1 RAB33B IL4R GK5 BSDC1 JDP2 UBE2O RHBDL2 DMBX1 ENTREP2 CCDC142 VSIR C6orf132 CSAD SUPT3H TLX2 TMEM45B TMEM125
AKAP12 SMIM20 MTPAP SLC15A2 KCNA6 EIF2S1 CTSS NBPF1 ADAMTS2 WDR91 NFAM1 CDCP1 AP2B1 VPS26B HRK FRMD4A NAA16 TBC1D24 GIMAP8 GINS4 ZNF44 SOCS4 DNAJC24 CDAN1 PLEKHG5
NOL12 LYNX1 RPS6KA6 RAD23B SEC22C SENP5 UTP14C CNNM2 RHOBTB3 ZNF135 ZFC3H1 POLL TPPP PAN2 TMEM192 TMPRSS11BNL ELMOD1 KCNRG DOP1B KDM6B LRATD2 KIAA0513 ENDOV RNF213 NT5C
PPM1F ISM1 C1QTNF1 TATDN3 CNNM3 CD2BP2 UNKL KSR2 HDAC7 P3H1 ENGASE ARL8A ZBTB16 ASCL2 ANKRD45 P4HB NBPF11 ADAMTS14 ATP8B1 SSNA1 LRP2BP STAU1 TGM4 VSTM4 KBTBD11
ZNF282 CNP ZNF587 SPRN EEF2K RNF14 VASH1 TCOF1 AP5S1 MTAP TEP1 PRRT3 IRAK2 KLHL8 ZNF578 TMC4 SLC7A6 SSPN SFTPB POC1B-GALNT4 LINC01565 HIC2 LRPAP1 TMEM217 ATP2B3
RAF1 KCMF1 UNC93B1 NDOR1 RSPH1 C2CD4A PDE7A TTLL11 RBFOX3 GPR55 SIGLEC11 H2AX FBLIM1 ZNF362 ANKRD33B LRRC58 SLC1A2 NOL9 PSMB2 ZNF417 TRAF3 DIP2A BOK HEATR6 ZDHHC1
DDA1 GPR26 SIM2 CCPG1 BCDIN3D LINC02908 VDR C9orf78 GNL3L MECP2 SYNPO UBOX5 TCF7 IL10RA DNAAF10 MSL3 CD28 INPP5A ATM WDR17 TTC14 UBAC2 CACNB1 CSNK1D NLRP12
DTX3 PARP1 ZFYVE1 SCAI RASSF2 TLE3 FOXC1 ADD1 HMG20B STX16 ATP6V1C1 THAP3 GLT1D1 CHRNB2 MTMR12 SMG1 FAM153B RAB6B CACNA1B KBTBD6 TMPRSS11B ENTPD4 ZBTB40 SULT2A1 ABLIM2
TRMT10B GUCY2C PAIP2B IFITM2 PSAPL1 COL5A1 RUBCN MN1 PARVA TSPEAR USP49 TBC1D22A DGAT1 PRPF4 FAIM2 FHDC1 FANCC IKBIP PHKB POLH METTL21A ERAP2 PSD3 ZNF682 ARL11
GOLGA8A ISY1-RAB43 BCL2 XRN1 C12orf43 SP6 CWF19L1 GALM OGFOD1 PSMD1 TIGAR C11orf86 LINC01600 UBXN2A TERT SRRM4 TONSL ZNF655 MARK2 GSE1 DFFA CHFR ZNF829 PTPN1 CD5
FOXO3 PANK1 FOXRED2 MACC1 GRID2IP EVI5L SLCO3A1 BRIP1 PAQR6 SLC9A8 GRK3 PDE4C RAMP1 SNX11 BRD3 IL6R DDX19A RAD50 HLA-DOA ZNF557 FGFR2 RBSN GLTP TMEM179 FBXL18
NMUR1 KRT80 PLCXD1 TRIM58 ANKS4B PYGB TRIM14 CAVIN4 GREB1 PRELP MMP17 BTN3A2 PRKRIP1 ZBED10P MAMLD1 LPP PRR14L CALML4 FBXO46 SLC38A1 ARFGAP1 TM2D2 GRAMD4 DNAH11 UBIAD1
CXCR5 IFITM10 CATSPER3 ZMAT3 ZNF561 OPTN FFAR4 DSC1 GEMIN8 LMCD1 ALDH3B1 SMAD9 PODXL2 FOXJ1 C8orf44-SGK3 ACOD1 SPTB CD96 ZNF737 MAN1A1 TPM3 UQCC3 TMEM164 TRIM52 MCTS1
C15orf40 ATF5 SLC25A6 CLYBL ADAM11 ZNF492 FARP1 GNB4 HELZ2 GALNT4 PPP2R1B STRIP2 COG5 SNPH TUBD1 MFSD6 DCAF11 PCSK6 NR2F1 DRAXIN DSG2 EID2B SLC26A4 SGO1 PRKCZ
GOLGA8B P2RY8 TSC1 KIF21B WDR45B GLI2 EIF4EBP2 PARG KREMEN1 AUTS2 GOLGA6B IER2 ELOC MEGF9 SRD5A3 EMP2 SPRYD7 KLHL3 C14orf180 APOF ZNF324 ZBTB39 AKR1D1 ST3GAL2 PANX2
VPS37C CUX1 RAC1 CDH23 TIMELESS TMEM184A GM2A FEM1A AGPAT4 GRIP2 DCAF10 EDARADD ITPKB ENTPD6 HOXB6 SPAG16 TMEM207 HDLBP CENPBD1P ARK2C PNMA8A HPSE ALPP ARL17A ARNT2
FGD4 PPP1R12B PHF20 NWD1 PHACTR4 KLHL42 RASSF6 FKBP9 RNF24 CCDC137 SMIM12 SPTLC1 GBP4 USP35 SSR1 MPPED1 SIGLEC1 SOX9 GFI1 PTGDR2 KANK4 PHF20L1 MAF ISG20L2 GATAD2B
BNIPL RAD9A RPTOR INCA1 SKA1 PRDM2 CHST2 P3H4 TNFRSF8 CENPN NFIX GPR162 KIF24 TLX3 PIWIL2 LAMTOR3 MAPKBP1 CRCP ZNF552 PLA2G15 TOMM40L RBM19 CDIN1 CTSB MBTPS1
JHY FOXR2 RNF216 LYRM7 CDX2 ERC1 SRCIN1 ADGRD1 ARHGEF39 BANF1 WWC1 NTRK2 POFUT1 MSH3 OGFOD3 SLC39A3 SCNN1G CPT1A NUP58 LDLRAD2 RPS19BP1 C1orf159 GNG4 MYRF NRARP
ABHD11 NMT2 PCDH11X SMAD5 CBX5 NAA60 APOOL CHRNA5 ZDHHC23 TSPAN11 PDIA3 USP54 FBXO6 ZNF440 GCLM SCAF11 TNFSF14 ZBP1 LYPLAL1 SWSAP1 ZBTB43 HCN2 PARM1 ORC6 MYLK4
ST8SIA3 KLHL18 BEND2 GJC1 SSH1 TOM1L2 IRF1 ZNF526 ZNF114 VPS4B ZNF333 SDC1 NME6 CSNK1G1 RPTN TNFAIP1 ZNF234 TNFRSF9 HILPDA SCRIB SMYD4 SERINC5 C1QTNF8 ZNF716 ALX4
MIR1915HG DUSP16 NUP62 MSRB3 TREM1 SCAMP1 MGAT4A KCNH6 KIAA0930 CCR6 SLC13A5 CCBE1 ZNF69 PRR18 SERPINF2 DYDC2 MESD KNG1 PODNL1 SRC TP73 ROBO2 MBD3 MMACHC ANO1
KCNA7 SPATA33 POMT1 NEDD4L ISLR2 CTSD ARSA CLEC16A TASL ZNF430 CCL5 KLHDC7A ST6GALNAC4 NLE1 HINFP NADSYN1 BTRC CD81 PMM2 MCM3 GALNT2
